GO term: actin filament-based movement
Species: Danio rerio
Database: Gene Ontology annotations
Description: Movement of organelles or other particles along actin filaments, or sliding of actin filaments past each other, mediated by motor proteins.
Identifier: GO:0030048
Parent terms: is a actin filament-based process
Child terms with annotated genes: actin-mediated cell contraction (7)
Aspect: biological process
Evidence codes: IBA biological aspect of ancestor; IEA electronic annotation

Genes annotated directly (1):
- myo9bl (myosin IXb-like): involved in, IEA

Genes annotated directly: involved in, IBA (6):
- myo1ca (myosin Ic, paralog a)
- myo1d (myosin 1D)
- myo1g (myosin IG)
- myo1ha (myosin IHa)
- myo6a (myosin VIa)
- myo6b (myosin VIb)

Further genes annotated to more specific terms (7):
shtn1, kcne4, mylpfb, mylpfa, myh7l, myh7, ccdc88c
